Organism: Mus musculus
Source: miEAA, miRWalk GO mature

microRNAs (6):
- mmu-miR-24-3p
- mmu-miR-301b-3p
- mmu-miR-30a-5p
- mmu-miR-340-5p
- mmu-miR-362-5p
- mmu-miR-665-3p

microRNA set: GO0006855 drug transmembrane transport
